HIF1A (hypoxia inducible factor 1 subunit alpha) (part 1 of 5)
Homo sapiens, TFLink, small- and large-scale evidence

Targets (16111):
A1BG, A1CF, A2ML1, A4GALT, AAAS, AACS, AADACL3, AADAT, AAGAB, AAK1, AAMDC, AAMP, AANAT, AAR2, AARD, AARS1, AARS2, AARSD1, AASDH, AASDHPPT, AASS, AATF, ABAT, ABCA1, ABCA10,
ABCA12, ABCA13, ABCA2, ABCA3, ABCA4, ABCA5, ABCA6, ABCA7, ABCA8, ABCA9, ABCB1, ABCB10, ABCB11, ABCB4, ABCB6, ABCB8, ABCB9, ABCC1, ABCC10, ABCC11, ABCC12, ABCC2, ABCC3, ABCC4, ABCC5,
ABCC6, ABCC8, ABCD1, ABCD2, ABCD3, ABCD4, ABCE1, ABCF1, ABCF2, ABCF3, ABCG1, ABCG2, ABCG4, ABCG8, ABHD1, ABHD10, ABHD11, ABHD12, ABHD12B, ABHD13, ABHD14A, ABHD14A-ACY1, ABHD14B, ABHD15, ABHD16A,
ABHD17A, ABHD17B, ABHD17C, ABHD18, ABHD2, ABHD3, ABHD4, ABHD5, ABHD6, ABHD8, ABI1, ABI2, ABI3BP, ABITRAM, ABL1, ABL2, ABLIM1, ABLIM2, ABLIM3, ABR, ABRACL, ABRAXAS1, ABRAXAS2, ABT1, ABTB1,
ABTB2, ABTB3, ACAA1, ACAA2, ACACA, ACACB, ACAD10, ACAD11, ACAD8, ACAD9, ACADL, ACADM, ACADS, ACADSB, ACADVL, ACAN, ACAP1, ACAP2, ACAP3, ACAT1, ACAT2, ACBD3, ACBD4, ACBD5, ACBD6,
ACBD7, ACCS, ACCSL, ACD, ACE, ACE2, ACER1, ACER2, ACER3, ACHE, ACIN1, ACKR2, ACLY, ACMSD, ACO1, ACO2, ACOD1, ACOT1, ACOT11, ACOT12, ACOT13, ACOT2, ACOT4, ACOT6, ACOT7,
ACOT8, ACOT9, ACOX1, ACOX2, ACOX3, ACOXL, ACP1, ACP2, ACP3, ACP5, ACP6, ACP7, ACSBG1, ACSBG2, ACSF2, ACSF3, ACSL1, ACSL3, ACSL4, ACSL6, ACSM1, ACSM2B, ACSM3, ACSM5, ACSS1,
ACSS2, ACSS3, ACTA1, ACTA2, ACTB, ACTG1, ACTL6A, ACTL6B, ACTL7A, ACTL7B, ACTL8, ACTMAP, ACTN1, ACTN2, ACTN3, ACTN4, ACTR10, ACTR1A, ACTR1B, ACTR2, ACTR3, ACTR3B, ACTR3C, ACTR5, ACTR6,
ACTR8, ACTRT3, ACVR1, ACVR1B, ACVR1C, ACVR2A, ACVR2B, ACVRL1, ACY1, ACY3, ACYP1, ACYP2, ADA, ADA2, ADAM10, ADAM11, ADAM12, ADAM15, ADAM17, ADAM18, ADAM19, ADAM2, ADAM20, ADAM22, ADAM23,
ADAM28, ADAM29, ADAM8, ADAM9, ADAMTS1, ADAMTS10, ADAMTS12, ADAMTS14, ADAMTS15, ADAMTS17, ADAMTS18, ADAMTS19, ADAMTS20, ADAMTS3, ADAMTS5, ADAMTS6, ADAMTS7, ADAMTS8, ADAMTS9, ADAMTSL1, ADAMTSL2, ADAMTSL3, ADAMTSL4, ADAMTSL5, ADAP1,
ADAP2, ADAR, ADARB1, ADARB2, ADAT1, ADAT2, ADAT3, ADCK1, ADCK2, ADCK5, ADCY1, ADCY10, ADCY3, ADCY4, ADCY5, ADCY6, ADCY7, ADCY8, ADCY9, ADCYAP1, ADCYAP1R1, ADD1, ADD2, ADD3, ADGB,
ADGRA1, ADGRA2, ADGRA3, ADGRB1, ADGRB2, ADGRB3, ADGRD1, ADGRD2, ADGRE2, ADGRE3, ADGRE5, ADGRF1, ADGRF2P, ADGRF3, ADGRF4, ADGRF5, ADGRG1, ADGRG2, ADGRG3, ADGRG6, ADGRG7, ADGRL1, ADGRL2, ADGRL3, ADGRV1,
ADH4, ADH5, ADH7, ADHFE1, ADI1, ADIG, ADIPOQ, ADIPOR1, ADIPOR2, ADIRF, ADISSP, ADK, ADM, ADM2, ADNP, ADNP2, ADO, ADORA1, ADORA2A, ADORA2B, ADORA3, ADPGK, ADPRH, ADPRHL1, ADPRM,
ADPRS, ADRA1A, ADRA1B, ADRA1D, ADRA2A, ADRA2B, ADRA2C, ADRB1, ADRM1, ADSL, ADSS1, ADSS2, ADTRP, AEBP1, AEBP2, AEN, AFAP1, AFAP1L1, AFAP1L2, AFDN, AFF1, AFF2, AFF3, AFF4, AFG1L,
AFG2A, AFG2B, AFG3L2, AFMID, AFP, AFTPH, AGA, AGAP1, AGAP2, AGAP3, AGBL1, AGBL2, AGBL3, AGBL4, AGBL5, AGFG1, AGFG2, AGGF1, AGK, AGL, AGMAT, AGMO, AGO1, AGO2, AGO3,
AGO4, AGPAT1, AGPAT2, AGPAT3, AGPAT4, AGPAT5, AGPS, AGR2, AGR3, AGRN, AGRP, AGT, AGTPBP1, AGTR1, AGTRAP, AGXT, AGXT2, AHCTF1, AHCY, AHCYL1, AHCYL2, AHDC1, AHI1, AHNAK, AHNAK2,
AHR, AHRR, AHSA1, AHSA2P, AIDA, AIF1, AIF1L, AIFM1, AIFM2, AIG1, AIM2, AIMP1, AIMP2, AIP, AIPL1, AIRIM, AJAP1, AJM1, AJUBA, AK1, AK2, AK3, AK4, AK5, AK6,
AK7, AK8, AK9, AKAIN1, AKAP1, AKAP10, AKAP11, AKAP12, AKAP13, AKAP17A, AKAP3, AKAP5, AKAP6, AKAP7, AKAP8, AKAP8L, AKAP9, AKIP1, AKIRIN1, AKIRIN2, AKNA, AKNAD1, AKR1A1, AKR1B1, AKR1B15,
AKR1C3, AKR1C4, AKR1D1, AKR1E2, AKR7A2, AKR7A3, AKT1, AKT1S1, AKT2, AKT3, AKTIP, ALAD, ALAS1, ALAS2, ALB, ALCAM, ALDH16A1, ALDH18A1, ALDH1A1, ALDH1A2, ALDH1A3, ALDH1B1, ALDH1L1, ALDH1L2, ALDH2,
ALDH3A1, ALDH3A2, ALDH3B1, ALDH3B2, ALDH4A1, ALDH5A1, ALDH6A1, ALDH7A1, ALDH9A1, ALDOA, ALDOC, ALG1, ALG10, ALG10B, ALG11, ALG12, ALG13, ALG14, ALG1L1P, ALG2, ALG3, ALG5, ALG6, ALG8, ALG9,
ALK, ALKAL1, ALKAL2, ALKBH1, ALKBH2, ALKBH3, ALKBH4, ALKBH5, ALKBH6, ALKBH7, ALKBH8, ALMS1, ALOX12B, ALOX15, ALOX5, ALOX5AP, ALOXE3, ALPK1, ALPK2, ALPK3, ALPL, ALS2, ALS2CL, ALX4, ALYREF,
AMACR, AMBN, AMBRA1, AMD1, AMDHD1, AMDHD2, AMER1, AMER2, AMER3, AMFR, AMH, AMIGO1, AMIGO2, AMIGO3, AMMECR1, AMMECR1L, AMN1, AMOT, AMOTL1, AMOTL2, AMPD1, AMPD2, AMPD3, AMPH, AMY2B,
AMZ1, AMZ2, ANAPC1, ANAPC10, ANAPC11, ANAPC13, ANAPC15, ANAPC16, ANAPC2, ANAPC4, ANAPC5, ANAPC7, ANG, ANGEL1, ANGEL2, ANGPT1, ANGPT4, ANGPTL2, ANGPTL4, ANGPTL6, ANGPTL8, ANK1, ANK2, ANK3, ANKAR,
ANKDD1A, ANKEF1, ANKFN1, ANKFY1, ANKH, ANKHD1, ANKHD1-EIF4EBP3, ANKIB1, ANKK1, ANKLE2, ANKMY1, ANKMY2, ANKRA2, ANKRD1, ANKRD10, ANKRD11, ANKRD12, ANKRD13A, ANKRD13B, ANKRD13C, ANKRD13C-DT, ANKRD13D, ANKRD16, ANKRD17, ANKRD18A,
ANKRD18B, ANKRD2, ANKRD20A1, ANKRD20A2P, ANKRD20A3P, ANKRD20A4P, ANKRD20A8P, ANKRD22, ANKRD23, ANKRD24, ANKRD26, ANKRD27, ANKRD28, ANKRD29, ANKRD30A, ANKRD31, ANKRD33, ANKRD33B, ANKRD34A, ANKRD34B, ANKRD35, ANKRD36, ANKRD36B, ANKRD36C, ANKRD37,
ANKRD39, ANKRD40, ANKRD40CL, ANKRD42, ANKRD44, ANKRD46, ANKRD49, ANKRD50, ANKRD52, ANKRD53, ANKRD54, ANKRD55, ANKRD6, ANKRD62, ANKRD63, ANKRD7, ANKRD9, ANKS1A, ANKS1B, ANKS3, ANKS6, ANKUB1, ANKZF1, ANLN, ANO1,
ANO10, ANO2, ANO3, ANO4, ANO5, ANO6, ANO7, ANO8, ANO9, ANOS1, ANP32A, ANP32B, ANP32E, ANTKMT, ANTXR1, ANTXR2, ANTXRL, ANXA1, ANXA11, ANXA13, ANXA2, ANXA2R, ANXA3, ANXA4, ANXA5,
ANXA6, ANXA7, ANXA8L1, ANXA9, AOAH, AOC1, AOC2, AOC3, AOPEP, AOX1, AP1AR, AP1B1, AP1G1, AP1G2, AP1M1, AP1M2, AP1S1, AP1S2, AP1S3, AP2A1, AP2A2, AP2B1, AP2M1, AP2S1, AP3B1,
AP3B2, AP3D1, AP3M1, AP3M2, AP3S1, AP3S2, AP4B1, AP4E1, AP4M1, AP4S1, AP5B1, AP5M1, AP5S1, AP5Z1, APAF1, APBA1, APBA2, APBA3, APBB1, APBB1IP, APBB2, APBB3, APC, APC2, APCDD1,
APCDD1L, APCS, APEH, APEX1, APEX2, APH1A, APH1B, API5, APIP, APLF, APLN, APLP1, APLP2, APMAP, APOA1, APOA2, APOA5, APOBEC3B, APOBEC3C, APOBEC3D, APOBEC3F, APOBEC3G, APOBEC3H, APOBR, APOD,
APOE, APOF, APOL1, APOL2, APOL3, APOL6, APOLD1, APOM, APOO, APOOL, APP, APPBP2, APPL1, APPL2, APRT, APTX, AQP1, AQP10, AQP11, AQP3, AQP4, AQP5, AQP6, AQP7, AQP8,
AQR, AR, ARAF, ARAP1, ARAP2, ARAP3, ARB2A, ARC, ARCN1, AREG, AREL1, ARF1, ARF3, ARF4, ARF5, ARF6, ARFGAP1, ARFGAP2, ARFGAP3, ARFGEF1, ARFGEF2, ARFGEF3, ARFIP1, ARFIP2, ARFRP1,
ARG1, ARG2, ARGLU1, ARHGAP1, ARHGAP10, ARHGAP11A, ARHGAP11B, ARHGAP12, ARHGAP15, ARHGAP17, ARHGAP18, ARHGAP19, ARHGAP20, ARHGAP21, ARHGAP22, ARHGAP23, ARHGAP24, ARHGAP25, ARHGAP26, ARHGAP27, ARHGAP28, ARHGAP29, ARHGAP30, ARHGAP31, ARHGAP32,
ARHGAP33, ARHGAP36, ARHGAP39, ARHGAP4, ARHGAP40, ARHGAP42, ARHGAP44, ARHGAP45, ARHGAP5, ARHGAP6, ARHGAP8, ARHGAP9, ARHGDIA, ARHGDIB, ARHGDIG, ARHGEF1, ARHGEF10, ARHGEF10L, ARHGEF11, ARHGEF12, ARHGEF16, ARHGEF17, ARHGEF18, ARHGEF19, ARHGEF2,
ARHGEF25, ARHGEF26, ARHGEF28, ARHGEF3, ARHGEF33, ARHGEF35, ARHGEF37, ARHGEF38, ARHGEF39, ARHGEF4, ARHGEF40, ARHGEF6, ARHGEF7, ARHGEF9, ARID1A, ARID1B, ARID2, ARID3A, ARID3B, ARID3C, ARID4A, ARID4B, ARID5A, ARID5B, ARIH1,
ARIH2, ARIH2OS, ARK2C, ARK2N, ARL1, ARL10, ARL11, ARL13B, ARL14, ARL14EP, ARL14EPL, ARL15, ARL16, ARL17A, ARL2, ARL2-SNX15, ARL2BP, ARL3, ARL4A, ARL4C, ARL4D, ARL5A, ARL5B, ARL6, ARL6IP1,
ARL6IP4, ARL6IP5, ARL6IP6, ARL8A, ARL8B, ARLN, ARMC1, ARMC10, ARMC12, ARMC2, ARMC3, ARMC5, ARMC6, ARMC7, ARMC8, ARMC9, ARMCX1, ARMCX2, ARMCX3, ARMCX4, ARMCX5, ARMCX6, ARMH1, ARMH3, ARMH4,
ARNT, ARNT2, ARPC1A, ARPC1B, ARPC2, ARPC3, ARPC4, ARPC4-TTLL3, ARPC5, ARPC5L, ARPIN, ARPIN-AP3S2, ARPP19, ARPP21, ARRB1, ARRB2, ARRDC1, ARRDC2, ARRDC3, ARRDC4, ARSA, ARSB, ARSD, ARSG, ARSI,
ARSJ, ARSK, ARSL, ART1, ART4, ART5, ARTN, ARV1, ARVCF, ARX, AS3MT, ASAH1, ASAH2, ASAH2B, ASAP1, ASAP2, ASAP3, ASB1, ASB13, ASB16, ASB18, ASB2, ASB3, ASB4, ASB5,
ASB6, ASB7, ASB8, ASB9, ASCC1, ASCC2, ASCC3, ASCL1, ASCL2, ASDURF, ASF1A, ASF1B, ASGR1, ASGR2, ASH1L, ASH2L, ASIC1, ASIC2, ASIC3, ASL, ASMTL, ASNS, ASNSD1, ASPG, ASPH,
ASPHD1, ASPHD2, ASPM, ASPNAT, ASPSCR1, ASRGL1, ASS1, ASTE1, ASTL, ASTN1, ASTN2, ASXL1, ASXL2, ASXL3, ATAD1, ATAD2, ATAD2B, ATAD3A, ATAD3B, ATAD5, ATAT1, ATE1, ATF1, ATF2, ATF3,
ATF4, ATF5, ATF6, ATF6B, ATF7, ATF7-NPFF, ATF7IP, ATF7IP2, ATG10, ATG101, ATG12, ATG13, ATG14, ATG16L1, ATG16L2, ATG2A, ATG2B, ATG3, ATG4A, ATG4B, ATG4C, ATG4D, ATG5, ATG7, ATG9A,
ATG9B, ATIC, ATL1, ATL2, ATL3, ATM, ATMIN, ATN1, ATOH1, ATOH7, ATOH8, ATOSA, ATOSB, ATOX1, ATP10A, ATP10B, ATP10D, ATP11A, ATP11B, ATP11C, ATP12A, ATP13A1, ATP13A2, ATP13A3, ATP13A4,
ATP13A5, ATP1A1, ATP1A2, ATP1A3, ATP1B1, ATP1B2, ATP1B3, ATP23, ATP2A1, ATP2A2, ATP2A3, ATP2B1, ATP2B2, ATP2B4, ATP2C1, ATP2C2, ATP5F1A, ATP5F1B, ATP5F1C, ATP5F1D, ATP5F1E, ATP5IF1, ATP5MC1, ATP5MC2, ATP5MC3,
ATP5ME, ATP5MF, ATP5MF-PTCD1, ATP5MG, ATP5MJ, ATP5MK, ATP5PB, ATP5PD, ATP5PF, ATP5PO, ATP6AP1, ATP6AP1L, ATP6AP2, ATP6V0A1, ATP6V0A2, ATP6V0A4, ATP6V0B, ATP6V0C, ATP6V0D1, ATP6V0D2, ATP6V0E1, ATP6V0E2, ATP6V1A, ATP6V1B1, ATP6V1B2,
ATP6V1C1, ATP6V1C2, ATP6V1D, ATP6V1E1, ATP6V1E2, ATP6V1F, ATP6V1G1, ATP6V1G2, ATP6V1G2-DDX39B, ATP6V1G3, ATP6V1H, ATP7A, ATP7B, ATP8A1, ATP8A2, ATP8B1, ATP8B2, ATP8B3, ATP8B4, ATP9A, ATP9B, ATPAF1, ATPAF2, ATPSCKMT, ATR,
ATRAID, ATRIP, ATRN, ATRNL1, ATRX, ATXN1, ATXN10, ATXN1L, ATXN2, ATXN2L, ATXN3, ATXN7, ATXN7L1, ATXN7L2, ATXN7L3, ATXN7L3B, AUH, AUNIP, AUP1, AURKA, AURKAIP1, AURKB, AUTS2, AVEN, AVL9,
AVPI1, AVPR1A, AVPR1B, AVPR2, AXDND1, AXIN1, AXIN2, AXL, AZGP1, AZI2, AZIN1, AZIN2, B2M, B3GALNT1, B3GALNT2, B3GALT2, B3GALT4, B3GALT5, B3GALT6, B3GAT1, B3GAT3, B3GLCT, B3GNT2, B3GNT3, B3GNT4,
B3GNT5, B3GNT7, B4GALNT1, B4GALNT2, B4GALNT3, B4GALNT4, B4GALT1, B4GALT2, B4GALT3, B4GALT4, B4GALT5, B4GALT6, B4GALT7, B4GAT1, B9D1, B9D2, BAALC, BABAM1, BABAM2, BACE1, BACE2, BACH1, BACH2, BAD, BAG1,
BAG2, BAG3, BAG4, BAG5, BAG6, BAHCC1, BAHD1, BAIAP2, BAIAP2L1, BAIAP2L2, BAIAP3, BAK1, BAMBI, BANF1, BANK1, BANP, BAP1, BAP18, BARD1, BARHL1, BARX1, BARX2, BASP1, BATF, BATF2,
BATF3, BAX, BAZ1A, BAZ1B, BAZ2A, BAZ2B, BBC3, BBIP1, BBLN, BBOF1, BBOX1, BBS1, BBS10, BBS12, BBS2, BBS4, BBS5, BBS7, BBS9, BBX, BCAM, BCAN, BCAP29, BCAP31, BCAR1,
BCAR3, BCAS1, BCAS2, BCAS3, BCAS4, BCAT1, BCAT2, BCCIP, BCDIN3D, BCHE, BCKDHA, BCKDHB, BCKDK, BCL10, BCL11A, BCL11B, BCL2, BCL2A1, BCL2L1, BCL2L10, BCL2L11, BCL2L12, BCL2L13, BCL2L2, BCL3,
BCL6, BCL6B, BCL7A, BCL7B, BCL7C, BCL9, BCL9L, BCLAF1, BCO1, BCO2, BCOR, BCORL1, BCR, BCS1L, BDH1, BDH2, BDKRB1, BDKRB2, BDNF, BDP1, BEAN1, BECN1, BEGAIN, BEND3, BEND4,
BEND5, BEND6, BEND7, BEST1, BEST2, BEST3, BET1, BET1L, BEX2, BEX3, BEX4, BEX5, BFAR, BFSP1, BFSP2, BGLAP, BGN, BHLHA15, BHLHA9, BHLHE22, BHLHE40, BHLHE41, BHMT, BICC1, BICD1,
BICD2, BICDL1, BICDL2, BICRA, BICRAL, BID, BIK, BIN1, BIN3, BIRC2, BIRC3, BIRC5, BIRC6, BIRC7, BIRC8, BIVM, BIVM-ERCC5, BKGD, BLACE, BLCAP, BLM, BLMH, BLNK, BLOC1S1, BLOC1S2,
BLOC1S3, BLOC1S4, BLOC1S5, BLOC1S5-TXNDC5, BLOC1S6, BLTP1, BLTP2, BLTP3A, BLTP3B, BLVRA, BLVRB, BLZF1, BMAL1, BMAL2, BMERB1, BMF, BMI1, BMP1, BMP2, BMP2K, BMP3, BMP4, BMP6, BMP7, BMP8A,
BMP8B, BMPER, BMPR1A, BMPR1B, BMPR2, BMS1, BMX, BNC1, BNC2, BNIP1, BNIP2, BNIP3, BNIP3L, BNIPL, BOC, BOD1, BOD1L1, BOK, BOLA1, BOLA3, BOLL, BOP1, BORA, BORCS5, BORCS6,
BORCS7, BORCS7-ASMT, BORCS8, BPGM, BPHL, BPI, BPIFB2, BPIFB3, BPIFB4, BPIFB6, BPIFC, BPNT1, BPNT2, BPTF, BRAF, BRAP, BRAT1, BRCA1, BRCA2, BRCC3, BRD1, BRD10, BRD2, BRD3, BRD3OS,
BRD4, BRD7, BRD8, BRD9, BRF1, BRF2, BRI3, BRI3BP, BRICD5, BRINP1, BRINP2, BRINP3, BRIP1, BRIX1, BRK1, BRME1, BRMS1, BRMS1L, BROX, BRPF1, BRPF3, BRSK1, BRSK2, BRWD1, BRWD3,
BSCL2, BSDC1, BSG, BSN, BSND, BSPRY, BST2, BSX, BTAF1, BTBD1, BTBD10, BTBD17, BTBD18, BTBD19, BTBD2, BTBD3, BTBD6, BTBD7, BTBD8, BTBD9, BTC, BTD, BTF3, BTF3L4, BTG1,
BTG2, BTG3, BTG4, BTK, BTLA, BTN2A1, BTN2A2, BTN3A2, BTN3A3, BTNL8, BTNL9, BTRC, BUB1, BUB1B, BUB3, BUD13, BUD23, BUD31, BYSL, BZW1, BZW2, C10orf143, C10orf53, C10orf55, C10orf67,
C10orf71, C10orf90, C11orf16, C11orf24, C11orf52, C11orf65, C11orf68, C11orf71, C11orf86, C11orf87, C11orf91, C11orf96, C11orf97, C11orf98, C12orf42, C12orf43, C12orf56, C12orf57, C12orf60, C12orf71, C12orf76, C13orf46, C14orf119, C14orf132, C14orf180,
C14orf39, C14orf93, C15orf40, C15orf61, C15orf62, C16orf46, C16orf86, C16orf89, C16orf95, C16orf96, C17orf100, C17orf113, C17orf58, C17orf67, C17orf75, C18orf21, C18orf32, C18orf54, C19orf12, C19orf25, C19orf33, C19orf38, C19orf44, C19orf47, C19orf48P,
C19orf53, C19orf67, C19orf73, C19orf81, C19orf85, C1D, C1GALT1, C1GALT1C1, C1GALT1C1L, C1orf105, C1orf116, C1orf122, C1orf159, C1orf174, C1orf198, C1orf21, C1orf210, C1orf216, C1orf226, C1orf232, C1orf35, C1orf50, C1orf52, C1orf53, C1orf54,
C1orf56, C1orf74, C1orf94, C1QB, C1QBP, C1QC, C1QL1, C1QL3, C1QL4, C1QTNF1, C1QTNF2, C1QTNF3, C1QTNF5, C1QTNF6, C1QTNF7, C1R, C1RL, C2, C20orf141, C20orf203, C20orf204, C20orf96, C21orf58, C21orf91, C22orf23,
C22orf31, C22orf39, C22orf46P, C2CD2, C2CD2L, C2CD3, C2CD4A, C2CD4B, C2CD4C, C2CD4D, C2CD5, C2orf15, C2orf42, C2orf68, C2orf69, C2orf72, C2orf76, C2orf78, C2orf81, C2orf92, C3, C3AR1, C3orf18, C3orf38, C3orf49,
C3orf52, C3orf62, C3orf70, C3orf80, C3orf85, C4BPA, C4BPB, C4orf33, C4orf36, C4orf46, C4orf50, C4orf51, C4orf54, C5, C5AR1, C5AR2, C5orf15, C5orf22, C5orf24, C5orf34, C5orf46, C5orf47, C5orf52, C5orf58, C5orf63,
C6, C6orf118, C6orf120, C6orf132, C6orf136, C6orf141, C6orf47, C6orf52, C6orf62, C6orf89, C7orf25, C7orf57, C8A, C8B, C8G, C8orf33, C8orf34, C8orf44, C8orf48, C8orf58, C8orf74, C8orf76, C8orf82, C8orf88, C9,
C9orf152, C9orf40, C9orf43, C9orf50, C9orf72, C9orf78, C9orf85, CA1, CA10, CA11, CA12, CA13, CA14, CA2, CA3, CA5A, CA5B, CA7, CA8, CA9, CAAP1, CAB39, CAB39L, CABCOCO1, CABIN1,
CABLES1, CABLES2, CABP1, CABP4, CABP7, CABYR, CACFD1, CACHD1, CACNA1A, CACNA1B, CACNA1C, CACNA1D, CACNA1E, CACNA1F, CACNA1G, CACNA1H, CACNA1S, CACNA2D1, CACNA2D2, CACNA2D3, CACNA2D4, CACNB1, CACNB2, CACNB3, CACNB4,
CACNG2, CACNG4, CACNG6, CACNG7, CACNG8, CACTIN, CACUL1, CACYBP, CAD, CADM1, CADM2, CADM3, CADM4, CADPS, CADPS2, CAGE1, CALB1, CALB2, CALCA, CALCOCO1, CALCOCO2, CALCR, CALD1, CALHM1, CALHM3,
CALHM6, CALM1, CALM2, CALM3, CALML4, CALN1, CALR, CALR3, CALU, CALY, CAMK1, CAMK1D, CAMK1G, CAMK2A, CAMK2B, CAMK2D, CAMK2G, CAMK2N1, CAMK2N2, CAMK4, CAMKK1, CAMKK2, CAMKMT, CAMKV, CAMLG,
CAMP, CAMSAP1, CAMSAP2, CAMSAP3, CAMTA1, CAMTA2, CAND1, CAND2, CANT1, CANX, CAP1, CAP2, CAPG, CAPN1, CAPN10, CAPN11, CAPN12, CAPN13, CAPN14, CAPN15, CAPN2, CAPN3, CAPN5, CAPN6, CAPN7,
CAPN8, CAPNS1, CAPNS2, CAPRIN1, CAPRIN2, CAPS, CAPS2, CAPSL, CAPZA1, CAPZA2, CAPZB, CARD10, CARD14, CARD16, CARD19, CARD8, CARD9, CARF, CARHSP1, CARINH, CARM1, CARMIL1, CARMIL2, CARMIL3, CARNMT1,
CARNS1, CARS1, CARS2, CARTPT, CASC3, CASD1, CASK, CASKIN1, CASKIN2, CASP12, CASP14, CASP2, CASP3, CASP4, CASP6, CASP7, CASP8, CASP9, CASQ2, CASR, CASS4, CAST, CASTOR1, CASTOR2, CASTOR3P,
CASZ1, CAT, CATIP, CATSPER1, CATSPERD, CATSPERE, CATSPERG, CATSPERH, CATSPERQ, CATSPERZ, CAV1, CAV2, CAVIN1, CAVIN2, CBARP, CBFA2T2, CBFA2T3, CBFB, CBL, CBLB, CBLC, CBLIF, CBLL1, CBLN1, CBLN2,
CBLN3, CBR1, CBR3, CBR4, CBX1, CBX2, CBX3, CBX4, CBX5, CBX6, CBX7, CBX8, CBY1, CC2D1A, CC2D1B, CC2D2A, CC2D2B, CCAR1, CCAR2, CCBE1, CCDC102A, CCDC102B, CCDC106, CCDC107, CCDC110,
CCDC112, CCDC116, CCDC117, CCDC12, CCDC120, CCDC121, CCDC122, CCDC124, CCDC125, CCDC126, CCDC127, CCDC13, CCDC134, CCDC136, CCDC137, CCDC138, CCDC14, CCDC140, CCDC142, CCDC146, CCDC148, CCDC149, CCDC15, CCDC150, CCDC152,
CCDC157, CCDC159, CCDC160, CCDC163, CCDC167, CCDC169, CCDC170, CCDC171, CCDC172, CCDC174, CCDC175, CCDC177, CCDC179, CCDC18, CCDC180, CCDC181, CCDC183, CCDC184, CCDC185, CCDC186, CCDC187, CCDC190, CCDC191, CCDC192, CCDC194,
CCDC196, CCDC198, CCDC22, CCDC24, CCDC25, CCDC28A, CCDC28A-AS1, CCDC28B, CCDC3, CCDC30, CCDC32, CCDC33, CCDC34, CCDC38, CCDC39, CCDC40, CCDC42, CCDC43, CCDC47, CCDC50, CCDC51, CCDC57, CCDC59, CCDC6, CCDC60,
CCDC61, CCDC62, CCDC63, CCDC66, CCDC68, CCDC69, CCDC7, CCDC70, CCDC71, CCDC71L, CCDC74A, CCDC74B, CCDC77, CCDC78, CCDC80, CCDC81, CCDC82, CCDC83, CCDC85A, CCDC85B, CCDC85C, CCDC86, CCDC87, CCDC88A, CCDC88B,
CCDC88C, CCDC89, CCDC9, CCDC90B, CCDC91, CCDC92, CCDC93, CCDC97, CCDC9B, CCER1, CCHCR1, CCK, CCKBR, CCL16, CCL2, CCL20, CCL24, CCL25, CCL26, CCL27, CCL28, CCL3, CCL7, CCM2, CCM2L,
CCN1, CCN2, CCN3, CCN4, CCN5, CCNA1, CCNA2, CCNB1, CCNB1IP1, CCNB2, CCNB3, CCNC, CCND1, CCND2, CCND3, CCNDBP1, CCNE1, CCNE2, CCNF, CCNG1, CCNG2, CCNH, CCNI, CCNI2, CCNJ,
CCNJL, CCNK, CCNL1, CCNL2, CCNO, CCNP, CCNQ, CCNT1, CCNT2, CCNY, CCNYL1, CCP110, CCPG1, CCR1, CCR10, CCR3, CCR5, CCR6, CCR7, CCR8, CCR9, CCRL2, CCS, CCSAP, CCSER1,
CCSER2, CCT2, CCT3, CCT4, CCT5, CCT6A, CCT6B, CCT7, CCT8, CCZ1, CCZ1B, CD101, CD109, CD151, CD163, CD163L1, CD164, CD164L2, CD180, CD19, CD1C, CD1D, CD200, CD200R1, CD200R1L,
CD209, CD22, CD24, CD244, CD248, CD274, CD276, CD28, CD2AP, CD2BP2, CD300A, CD300E, CD300H, CD300LB, CD300LD, CD300LF, CD300LG, CD302, CD320, CD33, CD34, CD36, CD37, CD3G, CD40,
CD44, CD46, CD47, CD5, CD53, CD55, CD58, CD59, CD6, CD63, CD68, CD69, CD7, CD70, CD72, CD74, CD80, CD81, CD82, CD83, CD84, CD86, CD8A, CD9, CD93,
CD96, CD99, CD99L2, CDA, CDADC1, CDAN1, CDC123, CDC14A, CDC14B, CDC16, CDC20, CDC20B, CDC23, CDC25A, CDC25B, CDC25C, CDC26, CDC27, CDC34, CDC37, CDC37L1, CDC40, CDC42, CDC42BPA, CDC42BPB,
CDC42BPG, CDC42EP1, CDC42EP2, CDC42EP3, CDC42EP4, CDC42EP5, CDC42SE1, CDC42SE2, CDC45, CDC50A, CDC50B, CDC5L, CDC6, CDC7, CDC73, CDCA2, CDCA3, CDCA4, CDCA5, CDCA7, CDCA7L, CDCA8, CDCP1, CDCP2, CDH1,
CDH10, CDH11, CDH12, CDH13, CDH15, CDH16, CDH18, CDH19, CDH2, CDH22, CDH23, CDH24, CDH26, CDH3, CDH4, CDH5, CDH6, CDH7, CDH8, CDHR2, CDHR3, CDIN1, CDIP1, CDIPT, CDK1,
CDK10, CDK11A, CDK11B, CDK12, CDK13, CDK14, CDK15, CDK16, CDK17, CDK18, CDK19, CDK2, CDK20, CDK2AP1, CDK2AP2, CDK3, CDK4, CDK5, CDK5R1, CDK5R2, CDK5RAP1, CDK5RAP2, CDK5RAP3, CDK6, CDK7,
CDK8, CDK9, CDKAL1, CDKL1, CDKL2, CDKL3, CDKL4, CDKL5, CDKN1A, CDKN1B, CDKN1C, CDKN2A, CDKN2AIP, CDKN2B, CDKN2C, CDKN2D, CDKN3, CDNF, CDON, CDPF1, CDR2, CDR2L, CDRT4, CDS1, CDS2,
CDT1, CDV3, CDYL, CDYL2, CEACAM1, CEACAM19, CEACAM21, CEACAM5, CEACAM7, CEACAM8, CEBPA, CEBPB, CEBPD, CEBPE, CEBPG, CEBPZ, CEBPZOS, CECR2, CEL, CELA1, CELA2B, CELF1, CELF2, CELF3, CELF4,
CELF5, CELF6, CELSR1, CELSR2, CELSR3, CEMIP, CEMIP2, CEMP1, CENATAC, CEND1, CENPA, CENPB, CENPBD1P, CENPC, CENPE, CENPF, CENPH, CENPI, CENPK, CENPL, CENPM, CENPN, CENPO, CENPP, CENPQ,
CENPS, CENPS-CORT, CENPT, CENPU, CENPVL3, CENPW, CENPX, CEP104, CEP112, CEP120, CEP126, CEP128, CEP131, CEP135, CEP15, CEP152, CEP162, CEP164, CEP170, CEP170B, CEP19, CEP192, CEP20, CEP250, CEP290,
CEP295, CEP350, CEP41, CEP43, CEP44, CEP55, CEP57, CEP57L1, CEP63, CEP68, CEP70, CEP72, CEP76, CEP78, CEP83, CEP85, CEP85L, CEP89, CEP95, CEP97, CEPT1, CERCAM, CERK, CERKL, CERS1,
CERS2, CERS4, CERS5, CERS6, CERT1, CES1, CES2, CES3, CES4A, CETN2, CETN3, CFAP100, CFAP119, CFAP126, CFAP141, CFAP144, CFAP157, CFAP161, CFAP184, CFAP20, CFAP206, CFAP20DC, CFAP210, CFAP221, CFAP251,
CFAP263, CFAP276, CFAP298, CFAP298-TCP10L, CFAP300, CFAP36, CFAP410, CFAP418, CFAP43, CFAP44, CFAP45, CFAP46, CFAP47, CFAP52, CFAP53, CFAP54, CFAP57, CFAP58, CFAP61, CFAP65, CFAP68, CFAP69, CFAP70, CFAP73, CFAP74,
CFAP77, CFAP90, CFAP91, CFAP92, CFAP95, CFAP96, CFAP97, CFAP97D1, CFAP99, CFB, CFD, CFDP1, CFH, CFHR5, CFL1, CFL2, CFLAR, CFP, CGAS, CGB2, CGB7, CGGBP1, CGN, CGNL1, CGREF1,
CGRRF1, CH25H, CHAC1, CHAC2, CHADL, CHAF1A, CHAF1B, CHAMP1, CHAT, CHCHD1, CHCHD10, CHCHD2, CHCHD3, CHCHD4, CHCHD5, CHCHD6, CHCHD7, CHCT1, CHD1, CHD1L, CHD2, CHD3, CHD4, CHD5, CHD6,
CHD7, CHD8, CHD9, CHDH, CHEK1, CHEK2, CHERP, CHFR, CHI3L1, CHI3L2, CHIA, CHIC1, CHIC2, CHID1, CHIT1, CHKA, CHKB, CHKB-CPT1B, CHL1, CHLSN, CHM, CHML, CHMP1A, CHMP1B, CHMP2A,
CHMP2B, CHMP3, CHMP4A, CHMP4B, CHMP4C, CHMP5, CHMP6, CHMP7, CHN1, CHN2, CHODL, CHORDC1, CHP1, CHP2, CHPF, CHPF2, CHPT1, CHRAC1, CHRD, CHRDL1, CHRM1, CHRM2, CHRM3, CHRM4, CHRNA1,
CHRNA2, CHRNA3, CHRNA4, CHRNA5, CHRNA7, CHRNA9, CHRNB1, CHRNB2, CHRNB4, CHRND, CHRNE, CHRNG, CHST1, CHST10, CHST11, CHST12, CHST13, CHST14, CHST15, CHST2, CHST3, CHST4, CHST6, CHST7, CHST8,
CHST9, CHSY1, CHSY3, CHTF18, CHTF8, CHTOP, CHUK, CHURC1, CHURC1-FNTB, CIAO1, CIAO2A, CIAO2B, CIAO3, CIAPIN1, CIART, CIB1, CIB2, CIB3, CIB4, CIBAR1, CIBAR2, CIC, CIDEA, CIDEB, CIDEC,
CIITA, CILK1, CILP, CILP2, CIMAP1B, CIMAP1C, CIMAP2, CIMAP3, CIMIP1, CIMIP2C, CIMIP5, CIMIP6, CINP, CIP2A, CIPC, CIRBP, CIROZ, CIRSR, CISD1, CISD2, CISD3, CISH, CIT, CITED1, CITED2,
CITED4, CIZ1, CKAP2, CKAP2L, CKAP4, CKAP5, CKB, CKLF, CKLF-CMTM1, CKMT2, CKS1B, CKS2, CLASP1, CLASP2, CLASRP, CLBA1, CLCA4, CLCC1, CLCF1, CLCN2, CLCN3, CLCN4, CLCN5, CLCN6, CLCN7,
CLCNKA, CLDN1, CLDN10, CLDN11, CLDN12, CLDN14, CLDN16, CLDN18, CLDN2, CLDN23, CLDN25, CLDN3, CLDN34, CLDN4, CLDN5, CLDN6, CLDN7, CLDN8, CLDND1, CLDND2, CLEC10A, CLEC12B, CLEC14A, CLEC16A, CLEC19A,
CLEC2B, CLEC2D, CLEC2L, CLEC3A, CLEC3B, CLEC4C, CLEC4G, CLEC7A, CLGN, CLHC1, CLIC1, CLIC3, CLIC4, CLIC5, CLIC6, CLINT1, CLIP1, CLIP2, CLIP4, CLK1, CLK2, CLK3, CLK4, CLLU1, CLMB,
CLMN, CLMP, CLN3, CLN5, CLN6, CLN8, CLNK, CLNS1A, CLOCK, CLP1, CLPB, CLPP, CLPSL1, CLPSL2, CLPTM1, CLPTM1L, CLPX, CLSPN, CLSTN1, CLSTN2, CLSTN3, CLTA, CLTB, CLTC, CLTCL1,
CLTRN, CLU, CLUH, CLUL1, CLVS1, CLVS2, CLXN, CLYBL, CMAS, CMBL, CMC1, CMC2, CMC4, CMIP, CMPK1, CMPK2, CMSS1, CMTM3, CMTM4, CMTM6, CMTM7, CMTM8, CMTR1, CMTR2, CMYA5,
CNBD1, CNBD2, CNBP, CNDP2, CNEP1R1, CNGA1, CNGA4, CNGB1, CNGB3, CNIH1, CNIH2, CNIH3, CNIH4, CNKSR1, CNKSR2, CNKSR3, CNN1, CNN2, CNN3, CNNM2, CNNM3, CNNM4, CNOT1, CNOT10, CNOT11,
CNOT12, CNOT2, CNOT3, CNOT4, CNOT6, CNOT6L, CNOT7, CNOT8, CNOT9, CNP, CNPPD1, CNPY1, CNPY2, CNPY3, CNPY4, CNR1, CNRIP1, CNST, CNTD1, CNTF, CNTFR, CNTLN, CNTN1, CNTN2, CNTN3,
CNTN4, CNTN5, CNTNAP1, CNTNAP2, CNTNAP3, CNTNAP3B, CNTNAP3C, CNTNAP5, CNTRL, CNTROB, COA1, COA3, COA4, COA5, COA6, COA7, COA8, COASY, COBL, COBLL1, COCH, COG1, COG2, COG3, COG4,
COG5, COG6, COG7, COG8, COIL, COL11A1, COL12A1, COL13A1, COL14A1, COL15A1, COL16A1, COL17A1, COL18A1, COL19A1, COL1A1, COL1A2, COL20A1, COL21A1, COL22A1, COL23A1, COL24A1, COL25A1, COL26A1, COL27A1, COL28A1,
COL2A1, COL4A1, COL4A2, COL4A3, COL4A4, COL4A5, COL4A6, COL5A1, COL5A2, COL6A1, COL6A2, COL6A6, COL7A1, COL8A1, COL8A2, COL9A2, COL9A3, COLEC10, COLEC11, COLGALT1, COLGALT2, COLQ, COMMD1, COMMD10, COMMD2,
COMMD3, COMMD3-BMI1, COMMD4, COMMD5, COMMD6, COMMD7, COMMD8, COMMD9, COMP, COMT, COMTD1, COP1, COPA, COPB1, COPB2, COPE, COPG1, COPG2, COPRS, COPS2, COPS3, COPS4, COPS5, COPS6, COPS7A,
COPS7B, COPS8, COPS9, COPZ1, COPZ2, COQ10A, COQ10B, COQ2, COQ3, COQ4, COQ5, COQ6, COQ7, COQ8A, COQ8B, COQ9, CORIN, CORO1A, CORO1B, CORO1C, CORO2A, CORO2B, CORO6, CORO7, CORO7-PAM16,
COTL1, COX10, COX11, COX14, COX15, COX16, COX17, COX18, COX19, COX20, COX4I1, COX5A, COX5B, COX6A1, COX6B1, COX6B2, COX6C, COX7A2, COX7A2L, COX7B, COX7B2, COX7C, COX8A, COXFA4, COXFA4L2,
COXFA4L3, CP, CPA1, CPA2, CPA3, CPA4, CPA6, CPAMD8, CPAP, CPB1, CPD, CPE, CPEB1, CPEB2, CPEB3, CPEB4, CPED1, CPHXL, CPLANE1, CPLANE2, CPLX1, CPLX3, CPM, CPNE1, CPNE2,
CPNE3, CPNE4, CPNE5, CPNE7, CPNE8, CPNE9, CPOX, CPPED1, CPQ, CPS1, CPSF1, CPSF2, CPSF3, CPSF4, CPSF4L, CPSF6, CPSF7, CPT1A, CPT1B, CPT1C, CPT2, CPTP, CPVL, CPXM1, CPZ,
CR1L, CR2, CRABP1, CRABP2, CRACD, CRACDL, CRACR2A, CRACR2B, CRADD, CRAMP1, CRAT, CRB1, CRB2, CRB3, CRBN, CRCP, CRCT1, CREB1, CREB3, CREB3L1, CREB3L2, CREB3L3, CREB3L4, CREB5, CREBBP,
CREBL2, CREBRF, CREBZF, CREG1, CREG2, CRELD1, CRELD2, CREM, CRHBP, CRHR1, CRIM1, CRIP1, CRIP2, CRIP3, CRIPAK, CRIPT, CRISP3, CRISPLD1, CRISPLD2, CRK, CRKL, CRLF1, CRLF2, CRLF3, CRLS1,
CRMP1, CRNKL1, CRNN, CROCC2, CROT, CRPPA, CRTAM, CRTAP, CRTC1, CRTC2, CRTC3, CRX, CRY1, CRY2, CRYAB, CRYBA2, CRYBB2, CRYBG1, CRYBG2, CRYBG3, CRYGA, CRYGC, CRYGS, CRYL1, CRYM,
CRYZ, CRYZL1, CS, CSAD, CSAG1, CSDC2, CSDE1, CSE1L, CSF1, CSF1R, CSF2, CSF2RA, CSF2RB, CSF3, CSF3R, CSGALNACT1, CSGALNACT2, CSH2, CSHL1, CSK, CSKMT, CSMD1, CSMD2, CSMD3, CSNK1A1,
CSNK1D, CSNK1E, CSNK1G1, CSNK1G2, CSNK1G3, CSNK2A1, CSNK2A2, CSNK2A3, CSNK2B, CSPG4, CSPG5, CSPP1, CSRNP1, CSRNP2, CSRNP3, CSRP1, CSRP2, CSRP3, CST3, CST5, CST6, CST7, CST9, CST9L, CSTA,
CSTB, CSTF1, CSTF2, CSTF2T, CSTF3, CSTL1, CSTPP1, CT62, CTAGE1, CTBP1, CTBP2, CTBS, CTC1, CTCF, CTCFL, CTDNEP1, CTDP1, CTDSP1, CTDSP2, CTDSPL, CTDSPL2, CTF1, CTH, CTHRC1, CTIF,
CTLA4, CTNNA1, CTNNA2, CTNNA3, CTNNAL1, CTNNB1, CTNNBIP1, CTNNBL1, CTNND1, CTNND2, CTNS, CTPS1, CTPS2, CTR9, CTRB1, CTSA, CTSB, CTSC, CTSD, CTSE, CTSF, CTSH, CTSL, CTSO, CTSS
